Central memory T cell, Peripheral blood
Mus musculus, CellMarker 2.0

Cell Ontology: CL:0000813
Papers: Tem are most often classified as CD62LloCCR7lo and Tcm as CD62LhiCCR7hi (1, 3, 31). Proceedings of the National Academy of Sciences of the United States of America 2020 (PMID 32978300)
Tissue: Peripheral blood
Condition: normal

Marker genes (3):
- Ccr7 (C-C motif chemokine receptor 7): experiment (PMID 32978300)
- Il7r (interleukin 7 receptor): reported as CD127; experiment (PMID 32978300)
- Sell (selectin, lymphocyte): reported as CD62L; experiment (PMID 32978300)
